Relations of Homo sapiens BHLHE41 in curated interaction databases, through Pathway Commons

BHLHE41 interacts with ATM (IntAct/BioGRID) [PMID 26496610]; BHLHE40 (BioGRID/HPRD) [PMID 15193144, 15560782]; CDCA5 (IntAct/BioGRID) [PMID 26496610]; CEBPA (BioGRID) [PMID 22355045]; CEBPB (BioGRID) [PMID 19029947]; CIC (BioGRID) [PMID 29844126]; CLOCK (BioGRID) [PMID 23555304]; CRY1 (BioGRID) [PMID 23555304]; CRY2 (BioGRID) [PMID 23555304]; CSNK1E (BioGRID) [PMID 23555304]; CSNK2A1 (BioGRID) [PMID 23555304]; CSNK2A2 (BioGRID) [PMID 23555304]; CSNK2B (BioGRID) [PMID 23555304]; DELEC1 (BioGRID) [PMID 23555304]; FBXW11 (BioGRID) [PMID 23555304]; GSK3B (BioGRID) [PMID 23555304]; HDAC1 (BioGRID) [PMID 17487425, 20821348, 22355045]; HIF1A (IntAct/DIP/BioGRID) [PMID 22801492]; KLC3 (IntAct/BioGRID) [PMID 26496610]; LLGL2 (IntAct/BioGRID) [PMID 26496610]; MKNK2 (IntAct/BioGRID) [PMID 26496610]; MYH13 (IntAct/BioGRID) [PMID 26496610]; MYOD1 (BioGRID/HPRD) [PMID 12657651, 17487425]; NONO (BioGRID) [PMID 23555304]; PER2 (BioGRID) [PMID 23555304].
BHLHE41 interacts with POLK (IntAct/BioGRID) [PMID 26496610]; PPP2CB (BioGRID) [PMID 23555304]; PPP2R1B (BioGRID) [PMID 23555304]; PPP2R5E (BioGRID) [PMID 23555304]; PSMA4 (DIP/BioGRID) [PMID 22801492]; RASD1 (BioGRID) [PMID 23555304]; RORA (BioGRID) [PMID 23555304]; RORC (BioGRID) [PMID 23555304]; RXRA (BioGRID) [PMID 19786558]; SIRT1 (BioGRID) [PMID 17487425]; VPS26A (IntAct/BioGRID) [PMID 26496610]; WDR5 (BioGRID) [PMID 23555304].